# regulation of nucleocytoplasmic transport

Organism: Saccharomyces cerevisiae S288C
Source: Gene Ontology annotations
Aspect: biological process
Evidence codes: IDA direct assay; IMP mutant phenotype

Any process that modulates the frequency, rate or extent of the directed movement of substances between the nucleus and the cytoplasm.

Genes annotated directly (6):
- GSP1 (Ran GTPase GSP1): involved in, IDA PMID:29146254
- KAP95 (karyopherin beta): involved in, IDA PMID:29146254
- NUP145 (nucleocytoplasmic transporter NUP145): involved in, IMP PMID:23499021
- NUP192 (Nup192p): involved in, IMP PMID:23499021
- PHO85 (cyclin-dependent serine/threonine-protein kinase PHO85): involved in, IDA PMID:31422915
- SGF73 (deubiquitination module subunit SGF73): involved in, IDA PMID:31165730

Further genes annotated to more specific terms (15):
FUS3, SLT2, MDM30, NUP100, GLE2, RIO2, REA1, CSE1, NOG2, POR1, ISW1, CLA4, SKY1, RSP5, SCS2

Identifier: GO:0046822
Parent terms: is a regulation of intracellular transport
Regulates: regulates nucleocytoplasmic transport
Child terms with annotated genes: regulation of protein import into nucleus (5); negative regulation of nucleocytoplasmic transport (2); positive regulation of nucleocytoplasmic transport (6); regulation of protein export from nucleus (2); regulation of RNA import into nucleus (1); regulation of RNA export from nucleus (5); regulation of ribosomal subunit export from nucleus (3)
